Organism: Homo sapiens
Source: Rat Genome Database disease ontology annotations
Evidence codes: IAGP association of genotype and phenotype

Genes annotated directly (1):
- PERP (p53 apoptosis effector related to PMP22): IAGP from ClinVar; IAGP from OMIM

Disease: Olmsted Syndrome 2
Mutilating hyperkeratotic skin lesions, primarily on the palms and soles, but also extending onto dorsal surfaces of the hands and feet and distal extremities, caused by heterozygous mutation in the PERP gene on chromosome 6q23. (OMIM)
Identifier: DOID:9008575
Synonyms: mutilating palmoplantar keratoderma with periorificial keratotic plaques 2; OLMS2; PPKM2
Parent terms: is a mutilating palmoplantar keratoderma with periorificial keratotic plaques
